# MP:0004025 polyploidy

Organism: Mus musculus
Source: Enrichr library MGI Mammalian Phenotype 2017
Set type: genes associated with a phenotype

Genes (19):
Anp32b, Aurkb, Ccp110, Cep63, Chek2, Ercc1, Gata1, H3f3b, Lats2, Mcm8, Mcm9, Nek7, Pelo, Plk3, Ptpn11, Sgo1, Trim24, Trp53, Trp73
